CDC42BPB
Homo sapiens, miEAA, NPInter mature

microRNAs (32):
hsa-miR-520g-3p hsa-miR-4299 hsa-miR-647 hsa-miR-576-3p hsa-miR-520h hsa-miR-656-3p hsa-miR-144-3p hsa-miR-27b-3p hsa-miR-181d-5p hsa-miR-3129-5p hsa-miR-199b-3p hsa-miR-181b-5p hsa-miR-548e-3p hsa-miR-3176 hsa-miR-181a-3p hsa-miR-199a-3p hsa-miR-524-3p hsa-miR-520d-3p hsa-miR-548a-3p hsa-miR-27a-3p hsa-miR-604 hsa-miR-1283 hsa-miR-652-3p hsa-miR-548f-3p hsa-miR-374b-3p
hsa-miR-23b-3p hsa-miR-541-3p hsa-miR-23a-3p hsa-miR-1912-3p hsa-miR-16-2-3p hsa-miR-374a-3p hsa-miR-195-3p
